Organism: Rattus norvegicus
Source: Rat Genome Database disease ontology annotations
Evidence codes: IDA direct assay; ISO sequence orthology; ISS sequence or structural similarity

Genes annotated directly (35):
- Acta2 (actin alpha 2, smooth muscle): ISO from ClinVar PMID:15138499
- Adnp (activity-dependent neuroprotector homeobox): ISO from ClinVar PMID:25741868
- Agxt (alanine--glyoxylate aminotransferase): ISO from ClinVar PMID:10541294
- Ammecr1 (AMMECR nuclear protein 1): ISO from ClinVar PMID:25741868
- Atp1a3 (ATPase Na+/K+ transporting subunit alpha 3): ISO from ClinVar PMID:14499619
- Atp6v0a4 (ATPase H+ transporting V0 subunit a4): ISO from ClinVar PMID:12414817
- Brd4 (bromodomain containing 4): ISS from MouseDO
- Clcn5 (Cl-/H+ antiporter 5): ISO from ClinVar PMID:25741868
- Cldn16 (claudin 16): ISO from ClinVar PMID:25741868
- Cldn19 (claudin 19): ISO from ClinVar PMID:25741868
- Cyp24a1 (cytochrome P450, family 24, subfamily a, polypeptide 1): ISO from ClinVar PMID:21675912
- Fbn1 (fibrillin 1): ISO from ClinVar PMID:25741868
- Hoga1 (4-hydroxy-2-oxoglutarate aldolase 1): ISO from ClinVar PMID:21896830
- Insr (insulin receptor): ISO from ClinVar PMID:25741868
- Kcnj1 (potassium inwardly-rectifying channel, subfamily J, member 1): ISO from ClinVar PMID:10611379
- Kcnq4 (potassium voltage-gated channel subfamily Q member 4): ISO from ClinVar PMID:25741868
- Klhl7 (kelch-like family member 7): ISO from ClinVar PMID:25741868
- Mpv17 (mitochondrial inner membrane protein MPV17): ISO from ClinVar PMID:23714749
- Neurog3 (neurogenin 3): ISO from ClinVar PMID:25741868
- Nsd2 (nuclear receptor binding SET domain protein 2): ISO from ClinVar PMID:23823660
- Ocrl (OCRL, inositol polyphosphate-5-phosphatase): ISO from ClinVar PMID:21031565
- Phex (phosphate regulating endopeptidase X-linked): ISO from CTD PMID:9430241
- Pkd1 (polycystin 1, transient receptor potential channel interacting): ISO from ClinVar PMID:22508176
- Polg2 (DNA polymerase gamma 2, accessory subunit): ISS from MouseDO
- Pomc (proopiomelanocortin): ISO from CTD PMID:3017235
- Pth (parathyroid hormone): IDA PMID:23344571
- Sall1 (spalt-like transcription factor 1): ISO from ClinVar PMID:28492532
- Slc12a1 (solute carrier family 12 member 1): ISO from ClinVar PMID:17998760
- Slc26a1 (solute carrier family 26 member 1): ISO from CTD PMID:20160351
- Slc34a1 (solute carrier family 34 member 1): ISO PMID:12674325; ISO from ClinVar PMID:16199547
- Slc34a3 (solute carrier family 34 member 3): ISO from ClinVar PMID:16199547
- Slc3a1 (solute carrier family 3 member 1): ISO from ClinVar PMID:18947684
- Slc4a1 (solute carrier family 4 member 1 (Diego blood group)): ISO from ClinVar PMID:11934690
- Spop (speckle type BTB/POZ protein): ISO from ClinVar PMID:25741868
- Trmu (tRNA mitochondrial 2-thiouridylase): ISO from ClinVar PMID:19732863

Genes annotated directly: ISO from ClinVar (4):
- Cacna1d (calcium voltage-gated channel subunit alpha1 D)
- Kmt2a (lysine methyltransferase 2A)
- Nexmif (neurite extension and migration factor)
- Tbce (tubulin folding cofactor E)

Further genes annotated to more specific terms (2):
- Pik3r1 (phosphoinositide-3-kinase regulatory subunit 1)
- Fam20a (FAM20A, golgi associated secretory pathway pseudokinase)

Disease: nephrocalcinosis
A condition characterized by calcification of the renal tissue itself. It is usually seen in distal RENAL TUBULAR ACIDOSIS with calcium deposition in the DISTAL KIDNEY TUBULES and the surrounding interstitium. Nephrocalcinosis causes RENAL INSUFFICIENCY.
Identifier: DOID:12679
Synonyms: kidney disorder involving deposition of calcium and oxalate or phosphate in the renal tubules; nephrocalcinoses
Parent terms: is a calcinosis; is a kidney disease
Child terms with annotated genes: amelogenesis imperfecta type 1G (1); SHORT syndrome (1); low molecular weight proteinuria with hypercalciuric nephrocalcinosis (1); midface hypoplasia, hearing impairment, elliptocytosis, and nephrocalcinosis (1)
